cellular response to endothelin
Mus musculus, Gene Ontology annotations

Any process that results in a change in state or activity of a cell (in terms of movement, secretion, enzyme production, gene expression, etc.) as a result of an endothelin stimulus. Endothelin is any of three secretory vasoconstrictive peptides (endothelin-1, -2, -3).

Identifier: GO:1990859
Parent terms: is a cellular response to peptide hormone stimulus; is a response to endothelin
Aspect: biological process
Evidence codes: IEA electronic annotation; ISO sequence orthology

Genes annotated directly (3):
- Crk (Crk proto-oncogene, adaptor protein): involved in, ISO; IEA
- Prkd1 (protein kinase D1): involved in, ISO; IEA
- Bcar1 (breast cancer anti-estrogen resistance 1): involved in, ISO

Genes annotated directly: involved in, IEA (10):
Irs2, Kdm6a, Klf11, Klf15, Klf2, Klf3, Klf4, Klf5, Rbfox2, Sirt6
